Disease: salivary gland carcinoma
Species: Caenorhabditis elegans
Database: Alliance of Genome Resources disease annotations
Description: A salivary gland cancer that has material basis in epithelial cells.
Identifier: DOID:0050904
Parent terms: is a carcinoma; is a salivary gland cancer
Child terms with annotated genes: salivary gland adenoid cystic carcinoma (3)
Evidence codes: IEA electronic annotation

Associated genes (3):
- ver-3 (Tyrosine-protein kinase receptor ver-3): marker via orthology, IEA based on KDR (Hsa)
- ver-1 (Protein ver-1): marker via orthology, IEA based on KDR (Hsa)
- ver-4 (Tyrosine-protein kinase receptor ver-4): marker via orthology, IEA based on KDR (Hsa)

Further genes annotated to more specific terms (3):
ubh-1 ubh-3 ubh-2
